microRNA set: GO0030284 estrogen receptor activity
Species: Homo sapiens
Database: miEAA, miRWalk GO mature

microRNAs (21):
hsa-miR-20b-5p hsa-miR-215-5p hsa-miR-222-3p hsa-miR-335-5p hsa-miR-34a-5p hsa-miR-221-3p hsa-miR-18a-5p hsa-miR-192-5p hsa-miR-26a-5p hsa-miR-181b-5p hsa-miR-19a-3p hsa-miR-181a-5p hsa-miR-29b-3p hsa-miR-19b-3p hsa-miR-130a-3p hsa-miR-206 hsa-miR-22-3p hsa-miR-302c-3p hsa-miR-92a-3p hsa-miR-193b-3p hsa-miR-18b-5p
